SMN2 (Homo sapiens): relations recorded in curated interaction databases (part 2 of 2)

SMN2 interacts with MAP3K5 (IntAct/BioGRID) [PMID 21496457]; MAP4 (IntAct) [PMID 28877994]; MAP7D2 (IntAct) [PMID 28877994]; MAPK1 (IntAct) [PMID 28877994]; MAPK11 (IntAct) [PMID 32814053]; MAPK14 (IntAct) [PMID 28877994]; MARCKS (IntAct) [PMID 28877994]; MARCKSL1 (IntAct) [PMID 28877994]; MAST2 (IntAct/BioGRID) [PMID 21900206]; MATR3 (IntAct) [PMID 28877994]; MBD2 (IntAct/BioGRID) [PMID 21653829]; MCM3 (IntAct) [PMID 28877994]; MCM5 (IntAct) [PMID 28877994]; MDC1 (BioGRID) [PMID 22990118]; MDH1 (IntAct) [PMID 28877994]; MDH2 (IntAct) [PMID 28877994]; MECP2 (IntAct) [PMID 32814053]; MED19 (IntAct) [PMID 15175163]; MED26 (IntAct) [PMID 15175163]; MED31 (IntAct/BioGRID) [PMID 21900206, 24981860]; MED4 (IntAct) [PMID 28877994]; MED9 (IntAct) [PMID 15175163]; MEN1 (BioGRID) [PMID 35850772]; MFGE8 (IntAct) [PMID 28877994]; MGARP (IntAct) [PMID 32814053].
SMN2 interacts with MIB1 (BioGRID) [PMID 23615451]; MICALL1 (IntAct) [PMID 28877994]; MISP (IntAct) [PMID 28877994]; MKI67 (IntAct/BioGRID) [PMID 21900206]; MLNR (BioGRID) [PMID 33961781]; MOCOS (IntAct) [PMID 28877994]; MOV10 (IntAct) [PMID 28877994]; MPP1 (IntAct/BioGRID) [PMID 21900206]; MPRIP (IntAct) [PMID 28877994]; MRPL37 (IntAct/BioGRID) [PMID 21900206]; MSH2 (IntAct/BioGRID) [PMID 21900206]; MSH5 (IntAct) [PMID 32814053]; MSI2 (IntAct) [PMID 28877994]; MTUS1 (IntAct) [PMID 28877994]; MTUS2 (IntAct) [PMID 28877994]; MVP (IntAct) [PMID 28877994]; MYBBP1A (IntAct/BioGRID) [PMID 19928837]; MYH9 (IntAct) [PMID 28877994]; MYL12B (IntAct) [PMID 28877994]; MYL6 (IntAct) [PMID 28877994]; MYO18A (IntAct) [PMID 28877994]; MYO1B (IntAct) [PMID 28877994]; MYO1D (IntAct) [PMID 28877994]; MYO6 (IntAct/BioGRID) [PMID 24981860, 28877994]; MYOF (IntAct) [PMID 28877994].
SMN2 interacts with NACA (IntAct) [PMID 28877994]; NAGK (IntAct) [PMID 28877994]; NAP1L1 (IntAct) [PMID 28877994]; NAPA (IntAct) [PMID 28877994]; NAPG (IntAct) [PMID 28877994]; NCBP1 (IntAct) [PMID 28877994, 32960270]; NCKIPSD (IntAct) [PMID 35016035]; NCL (IntAct) [PMID 28877994]; NDE1 (IntAct) [PMID 28877994]; NDFIP2 (IntAct) [PMID 32814053]; NDUFS2 (IntAct) [PMID 28877994]; NECAP1 (IntAct) [PMID 28877994]; NEURL2 (BioGRID) [PMID 33979606]; NGFR (IntAct/BioGRID) [PMID 21900206]; NHERF2 (IntAct) [PMID 28877994]; NKIRAS2 (IntAct/BioGRID) [PMID 21900206]; NMRAL1 (BioGRID) [PMID 31796584]; NMT2 (IntAct/BioGRID) [PMID 21900206]; NONO (IntAct/BioGRID) [PMID 19928837]; NOP56 (IntAct/BioGRID) [PMID 19928837]; NOP58 (BioGRID) [PMID 19928837]; NOS2 (BioGRID) [PMID 23438482]; NPM1 (IntAct/BioGRID) [PMID 19928837, 28877994]; NRN1 (BioGRID) [PMID 30165668]; NSD2 (BioGRID) [PMID 24923560].
SMN2 interacts with NSF (IntAct) [PMID 28877994]; NTAQ1 (IntAct/BioGRID/HPRD) [PMID 16189514]; NUDC (IntAct) [PMID 28877994]; NUFIP1 (BioGRID) [PMID 26275778]; NUFIP2 (IntAct) [PMID 28877994]; NUMB (IntAct) [PMID 28877994]; NWD1 (IntAct) [PMID 28877994]; NXT2 (IntAct) [PMID 32814053]; OAS1 (IntAct) [PMID 28877994]; OASL (IntAct) [PMID 30833792]; OAT (IntAct) [PMID 28877994]; OCLN (IntAct) [PMID 28877994]; OCRL (IntAct) [PMID 28877994]; OGT (IntAct) [PMID 28877994]; OLA1 (IntAct) [PMID 28877994]; OSBPL8 (IntAct) [PMID 28877994]; OSTF1 (IntAct/HPRD) [PMID 11551898]; OTUD4 (BioGRID) [PMID 31138677]; P2RY6 (IntAct) [PMID 30833792]; P4HA1 (BioGRID) [PMID 19928837, 33961781]; P4HB (IntAct) [PMID 28877994]; PA2G4 (IntAct) [PMID 28877994]; PABPC1 (IntAct) [PMID 28877994]; PACSIN2 (IntAct) [PMID 28877994]; PAICS (IntAct) [PMID 28877994].
SMN2 interacts with PALM (IntAct) [PMID 28877994]; PALM2AKAP2 (IntAct) [PMID 28877994]; PALM3 (IntAct) [PMID 28877994]; PALS1 (IntAct) [PMID 28877994]; PAN2 (BioGRID) [PMID 23398456]; PARP2 (BioGRID) [PMID 23221635, 30165668]; PATL1 (IntAct) [PMID 28877994]; PAWR (IntAct) [PMID 28877994]; PBXIP1 (IntAct) [PMID 28877994]; PCBP1 (IntAct) [PMID 28877994]; PCBP2 (IntAct) [PMID 28877994]; PCM1 (BioGRID) [PMID 32062451]; PCNA (IntAct) [PMID 28877994]; PCYT1A (IntAct) [PMID 28877994]; PDE4DIP (IntAct/BioGRID) [PMID 21900206]; PDHA1 (IntAct/BioGRID) [PMID 28877994, 29128334]; PDLIM1 (IntAct) [PMID 28877994]; PDLIM2 (IntAct) [PMID 28877994]; PFN2 (IntAct/BioGRID) [PMID 15975577, 24981860]; PGD (IntAct) [PMID 28877994]; PGK1 (IntAct) [PMID 28877994]; PHB1 (BioGRID) [PMID 27025967]; PHB2 (IntAct) [PMID 28877994]; PHGDH (IntAct) [PMID 28877994]; PIAS1 (IntAct) [PMID 32814053].
SMN2 interacts with PIAS2 (BioGRID) [PMID 34628513]; PICALM (IntAct) [PMID 28877994]; PIK3C2A (IntAct) [PMID 28877994]; PKM (IntAct/BioGRID) [PMID 21900206]; PLBD1 (IntAct) [PMID 28877994]; PLEKHA4 (BioGRID) [PMID 31091453]; PLEKHA7 (IntAct) [PMID 28877994]; PLEKHG3 (IntAct) [PMID 28877994]; PLIN3 (IntAct) [PMID 28877994]; PLS1 (IntAct) [PMID 28877994]; PLS3 (IntAct) [PMID 28877994, 32938453]; PLXNA3 (IntAct/BioGRID) [PMID 21900206]; PNN (IntAct) [PMID 28877994]; POLDIP2 (IntAct) [PMID 28877994]; POLR1C (IntAct/BioGRID) [PMID 25416956, 32296183]; POLR2A (IntAct/DIP/BioGRID/HPRD) [PMID 11149922, 26700805]; PON2 (IntAct) [PMID 28877994]; POP7 (BIND/IntAct/HPRD) [PMID 14715275]; POTEE (IntAct) [PMID 28877994]; PPA1 (IntAct) [PMID 28877994]; PPIG (IntAct/BioGRID) [PMID 21516116, 25416956]; PPL (IntAct) [PMID 28877994]; PPME1 (IntAct) [PMID 28877994]; PPP1CA (IntAct) [PMID 28877994]; PPP1CB (IntAct) [PMID 28877994].
SMN2 interacts with PPP1R12A (IntAct) [PMID 28877994]; PPP1R15A (IntAct) [PMID 29109149]; PPP1R9B (IntAct) [PMID 28877994]; PPP2CB (IntAct) [PMID 28877994]; PPP2R1A (IntAct) [PMID 28877994]; PPP4C (BioGRID) [PMID 12668731]; PRKAA2 (BioGRID) [PMID 31900314]; PRKACA (IntAct) [PMID 28877994]; PRKAG1 (IntAct) [PMID 28877994]; PRMT1 (IntAct) [PMID 28877994]; PRMT5 (IntAct/DIP/BioGRID/HPRD) [PMID 11713266, 26700805, 28877994, 35271311]; PROCR (IntAct) [PMID 28877994]; PRPF31 (BioGRID) [PMID 26275778]; PRPF39 (IntAct) [PMID 32814053]; PRPSAP2 (IntAct) [PMID 28877994]; PRSS8 (IntAct) [PMID 28877994]; PSMC5 (IntAct) [PMID 28877994]; PSMC6 (IntAct) [PMID 28877994]; PSMD11 (IntAct) [PMID 28877994]; PSMD13 (IntAct) [PMID 28877994]; PSMD6 (IntAct) [PMID 28877994]; PSMD7 (IntAct) [PMID 28877994]; PSME1 (IntAct/BioGRID) [PMID 21900206]; PSPC1 (BioGRID) [PMID 35271311]; PTBP1 (IntAct) [PMID 28877994].
SMN2 interacts with PTPN9 (BioGRID) [PMID 27432908]; PTPRA (BioGRID) [PMID 32062451]; PURA (IntAct) [PMID 28877994]; QARS1 (IntAct/BioGRID) [PMID 21900206, 28877994]; QPRT (IntAct) [PMID 28877994]; RAB27A (IntAct) [PMID 30833792]; RAB38 (IntAct) [PMID 32814053]; RAB5A (IntAct/BioGRID) [PMID 31980649]; RAE1 (IntAct) [PMID 28877994]; RAF1 (BioGRID) [PMID 36244648]; RAI14 (IntAct) [PMID 28877994]; RALBP1 (IntAct) [PMID 28877994]; RALY (IntAct) [PMID 28877994]; RARA (BioGRID) [PMID 19928837]; RARS1 (IntAct) [PMID 28877994]; RBBP4 (IntAct/BioGRID) [PMID 21900206]; RBBP5 (IntAct) [PMID 28877994]; RBBP6 (IntAct/BioGRID) [PMID 18230642, 18624398]; RBFOX2 (IntAct/BioGRID) [PMID 22365833]; RBM25 (BioGRID) [PMID 22939629]; RBM39 (BioGRID) [PMID 28302793]; RBM4 (IntAct) [PMID 28877994]; RBM48 (IntAct/BioGRID) [PMID 21900206]; RCN1 (IntAct) [PMID 28877994]; RDX (IntAct) [PMID 28877994].
SMN2 interacts with REPS1 (IntAct) [PMID 28877994]; RET (BioGRID) [PMID 32062451]; REX1BD (IntAct/BioGRID) [PMID 21900206]; RFC4 (IntAct) [PMID 28877994]; RHOA (BioGRID) [PMID 31871319]; RHOBTB1 (BioGRID) [PMID 31871319]; RHOBTB2 (BioGRID) [PMID 31871319]; RHOH (BioGRID) [PMID 31871319]; RHOQ (BioGRID) [PMID 31871319]; RIF1 (IntAct) [PMID 16169070]; RN7SL1 (BioGRID) [PMID 23221635, 30165668]; RND2 (BioGRID) [PMID 31871319]; RNF2 (BioGRID) [PMID 24457600]; RNH1 (IntAct) [PMID 28877994]; RNPS1 (IntAct) [PMID 17353931]; RNU1-1 (BioGRID) [PMID 23221635]; RNU11 (BioGRID) [PMID 30165668]; RNU2-1 (BioGRID) [PMID 23221635]; RNU4-1 (BioGRID) [PMID 30165668]; RP2 (IntAct) [PMID 28877994]; RPL10 (BioGRID) [PMID 19928837]; RPL13 (IntAct/BioGRID) [PMID 19928837, 21900206]; RPL4 (IntAct) [PMID 28877994]; RPL5 (IntAct) [PMID 28877994]; RPL6 (IntAct/BioGRID) [PMID 19928837, 28877994].
SMN2 interacts with RPL7 (BioGRID) [PMID 19928837]; RPLP0 (IntAct) [PMID 28877994]; RPN1 (IntAct) [PMID 28877994]; RPRD1B (IntAct) [PMID 28877994]; RPS2 (IntAct/BioGRID) [PMID 21900206, 26186194]; RPS6KA6 (BioGRID) [PMID 31678930]; RPSA (IntAct) [PMID 28877994]; RRBP1 (IntAct) [PMID 28877994]; RSPRY1 (IntAct) [PMID 28877994]; RTF2 (IntAct) [PMID 28877994]; RXRA (IntAct/BioGRID) [PMID 21900206]; SAFB (IntAct) [PMID 28877994]; SCARNA1 (BioGRID) [PMID 30165668]; SDC4 (IntAct) [PMID 28877994]; SDF4 (IntAct/BioGRID) [PMID 21900206]; SEC13 (IntAct) [PMID 28877994]; SEC23A (IntAct) [PMID 28877994]; SEC23B (IntAct) [PMID 28877994]; SEC24C (IntAct) [PMID 28877994]; SEH1L (IntAct) [PMID 28877994]; SELENOW (BioGRID) [PMID 30165668]; SEMA5B (IntAct/BioGRID) [PMID 21900206]; SEMA7A (IntAct) [PMID 28877994]; SENP2 (BioGRID) [PMID 34628513]; SEPHS1 (IntAct) [PMID 28877994].
SMN2 interacts with SEPTIN2 (IntAct) [PMID 28877994]; SEPTIN7 (IntAct) [PMID 28877994]; SERPINB1 (IntAct) [PMID 28877994]; SERPINH1 (IntAct) [PMID 28877994]; SET (IntAct) [PMID 28877994]; SETD1A (IntAct) [PMID 28877994]; SETDB1 (IntAct/BioGRID) [PMID 21900206]; SETX (IntAct/DIP/BioGRID) [PMID 26700805]; SF1 (IntAct) [PMID 28877994]; SF3B2 (IntAct) [PMID 25737013]; SFMBT2 (IntAct/BioGRID) [PMID 24981860]; SFPQ (IntAct/BioGRID) [PMID 19928837, 28877994]; SGF29 (IntAct) [PMID 28877994]; SGSM1 (IntAct) [PMID 32814053]; SGTA (IntAct) [PMID 28877994]; SH3GL1 (IntAct) [PMID 28877994]; SH3KBP1 (IntAct) [PMID 28877994]; SHKBP1 (IntAct) [PMID 28877994]; SIN3A (BioGRID) [PMID 14749338]; SIN3B (BioGRID) [PMID 14749338]; SIPA1L3 (IntAct) [PMID 28877994]; SIRT6 (BioGRID) [PMID 34244565]; SLBP (IntAct) [PMID 28877994]; SLC16A11 (IntAct) [PMID 28666119]; SLC2A1 (IntAct) [PMID 28877994].
SMN2 interacts with SLC2A3 (IntAct) [PMID 28877994]; SLC3A2 (IntAct) [PMID 28877994]; SLX1A (IntAct/BioGRID) [PMID 19596235]; SLX1B (IntAct/BioGRID) [PMID 19596235]; SMARCB1 (IntAct) [PMID 32814053]; SMC5 (IntAct/BioGRID) [PMID 21900206]; SMN1 (BioGRID) [PMID 10942426, 19447967, 26186194, 26264872, 28514442, 29997244 and 1 more]; SMPDL3B (IntAct) [PMID 28877994]; SMTN (IntAct) [PMID 28877994]; SNORA81 (BioGRID) [PMID 30165668]; SNRNP70 (IntAct/DIP/BioGRID) [PMID 19928837, 24981860, 26828962, 28514442, 28877994, 29802200 and 2 more]; SNRPA (IntAct/BioGRID) [PMID 9323129, 35271311]; SNRPA1 (IntAct/BioGRID) [PMID 19928837]; SNRPB (BIND/IntAct/DIP/BioGRID/HPRD) [PMID 9323129, 10556282, 11522829, 11713266, 11720283, 12975319 and 7 more]; SNRPB2 (BioGRID/HPRD) [PMID 10556282, 35271311]; SNRPC (BioGRID) [PMID 35271311]; SNRPD1 (IntAct/BioGRID/HPRD) [PMID 9323129, 10556282, 10851237, 10942426, 11135666, 11522829 and 7 more]; SNRPD2 (IntAct/BioGRID/HPRD) [PMID 9323129, 10556282, 10942426, 16087681, 18984161, 19928837 and 3 more]; SNRPD3 (IntAct/BioGRID/HPRD) [PMID 9323129, 10556282, 10851237, 11135666]; SNRPE (IntAct/BioGRID/HPRD) [PMID 9323129, 10556282, 18984161, 21816274, 24981860, 28514442 and 1 more]; SNRPF (IntAct/BioGRID/HPRD) [PMID 9323129, 10556282, 18984161, 19928837, 21816274, 24981860 and 3 more]; SNRPG (IntAct/BioGRID/HPRD) [PMID 9323129, 10556282, 18984161, 19928837, 21816274, 28514442 and 1 more]; SNRPGP15 (IntAct) [PMID 28514442]; SNRPN (BioGRID/HPRD) [PMID 11713266, 33961781]; SNU13 (IntAct/BioGRID) [PMID 32296183].
SMN2 interacts with SNUPN (BioGRID) [PMID 12095920]; SNW1 (IntAct/BioGRID) [PMID 20467437, 28877994]; SNX2 (IntAct) [PMID 32814053]; SNX9 (IntAct) [PMID 28877994]; SORBS1 (IntAct) [PMID 28877994]; SORBS2 (IntAct) [PMID 28877994]; SORBS3 (IntAct) [PMID 28877994]; SORD (IntAct) [PMID 28877994]; SP110 (IntAct/BioGRID) [PMID 21900206]; SPANXN2 (IntAct/BioGRID) [PMID 32296183]; SPATA12 (IntAct) [PMID 32814053]; SPECC1 (IntAct) [PMID 28877994]; SPECC1L (IntAct) [PMID 28877994]; SPINT1 (IntAct) [PMID 28877994]; SPTAN1 (IntAct) [PMID 28877994]; SPTBN1 (IntAct) [PMID 28877994]; SQSTM1 (IntAct/BioGRID) [PMID 28877994, 29672276]; SRC (IntAct) [PMID 28877994]; SRP19 (BioGRID) [PMID 23221635]; SRP54 (BioGRID) [PMID 23221635]; SRP68 (BioGRID) [PMID 23221635]; SRP9 (BioGRID) [PMID 23221635]; SRRM2 (IntAct) [PMID 28877994]; SRRT (IntAct) [PMID 28877994]; SRSF3 (BioGRID) [PMID 19928837].
SMN2 interacts with SRSF5 (BioGRID) [PMID 22939629]; SSB (IntAct) [PMID 28877994]; SSR1 (IntAct) [PMID 28877994]; STARD10 (IntAct) [PMID 28877994]; STOML2 (IntAct) [PMID 28877994]; STON2 (IntAct) [PMID 28877994]; STRAP (IntAct/BioGRID/HPRD) [PMID 15848170, 19928837, 24923560, 24981860, 26496610, 28514442 and 4 more]; STUB1 (IntAct) [PMID 28877994]; STX3 (IntAct) [PMID 28877994]; STXBP2 (HPRD) [PMID 11748230]; SUGP1 (IntAct) [PMID 28877994]; SUGT1 (IntAct) [PMID 28877994]; SULT1A1 (IntAct) [PMID 21900206]; SULT1A2 (IntAct) [PMID 21900206]; SULT1A3 (IntAct/BioGRID) [PMID 21900206]; SULT1A4 (IntAct/BioGRID) [PMID 21900206]; SUMO3 (IntAct/BioGRID) [PMID 21900206]; SYNCRIP (IntAct/BioGRID/HPRD) [PMID 11773003, 28877994, 29395067]; SYNJ1 (IntAct) [PMID 28877994]; SYNPO (IntAct) [PMID 28877994]; TAF1C (IntAct/BioGRID) [PMID 21900206]; TAGLN2 (IntAct) [PMID 32814053]; TALDO1 (IntAct) [PMID 28877994]; TARDBP (IntAct) [PMID 28877994]; TBC1D2 (IntAct) [PMID 28877994].
SMN2 interacts with TBC1D4 (IntAct) [PMID 28877994]; TBL1XR1 (IntAct) [PMID 28877994]; TBL2 (IntAct) [PMID 28877994]; TCEA1 (IntAct) [PMID 28877994]; TCERG1 (BioGRID) [PMID 17218272]; TCOF1 (IntAct) [PMID 28877994]; TDRD3 (DIP) [PMID 26700805]; TERC (BioGRID) [PMID 30165668]; TFG (IntAct) [PMID 28877994]; TFRC (IntAct) [PMID 28877994]; THG1L (IntAct) [PMID 28877994]; THOC6 (IntAct) [PMID 28877994]; THRAP3 (IntAct/BioGRID) [PMID 19928837]; TIA1 (BioGRID) [PMID 29395067]; TIAL1 (IntAct/HPRD) [PMID 15304326]; TIMM50 (IntAct) [PMID 28877994]; TIPARP (BioGRID) [PMID 35439318]; TJP1 (IntAct) [PMID 28877994]; TJP2 (IntAct) [PMID 28877994]; TJP3 (IntAct) [PMID 28877994]; TLE1 (IntAct/BioGRID) [PMID 21900206]; TMEM43 (IntAct) [PMID 28877994]; TMOD1 (IntAct) [PMID 28877994]; TMOD3 (IntAct) [PMID 28877994]; TMPO (IntAct/BioGRID) [PMID 19928837, 28877994].
SMN2 interacts with TMSB4X (IntAct/BioGRID) [PMID 21900206]; TNFSF13B (IntAct) [PMID 30833792]; TNIP2 (BioGRID) [PMID 27609421]; TNKS1BP1 (IntAct) [PMID 28877994]; TNRC6A (IntAct) [PMID 28877994]; TNRC6B (IntAct) [PMID 28877994]; TOM1 (IntAct) [PMID 28877994]; TOMM40 (IntAct) [PMID 28877994]; TP53 (IntAct/BioGRID/HPRD) [PMID 11704667, 21900206]; TP53BP1 (IntAct/BioGRID) [PMID 29656893]; TPM1 (IntAct) [PMID 28877994]; TPTE (IntAct/BioGRID) [PMID 28330616]; TRAF6 (BioGRID) [PMID 28214532]; TRIM28 (IntAct) [PMID 28877994]; TRIM31 (BioGRID) [PMID 34650049]; TRIOBP (IntAct) [PMID 28877994]; TRMT2A (IntAct/BioGRID) [PMID 21900206]; TRNAU1AP (IntAct) [PMID 32814053]; TSNAX (IntAct) [PMID 32814053]; TUBA1A (IntAct/BioGRID) [PMID 21900206]; TUBA1B (IntAct) [PMID 28877994]; TUBA8 (BioGRID) [PMID 32296183]; TUBB3 (IntAct/BioGRID) [PMID 21900206]; TUFM (IntAct) [PMID 28877994]; TULP3 (BioGRID) [PMID 33187986].
SMN2 interacts with TUSC1 (IntAct/BioGRID) [PMID 24981860]; TWF1 (IntAct) [PMID 28877994]; TWF2 (IntAct) [PMID 28877994]; UACA (IntAct) [PMID 28877994]; UBB (IntAct) [PMID 28877994]; UBE2O (BioGRID) [PMID 36273042]; UBL4A (BioGRID) [PMID 23246001]; UBXN1 (IntAct) [PMID 28877994]; UCHL1 (BioGRID) [PMID 20713032]; UNC119 (IntAct/BioGRID/HPRD) [PMID 16169070, 21900206]; UNC45A (IntAct) [PMID 28877994]; UNC93B1 (IntAct) [PMID 30833792]; USP15 (BioGRID) [PMID 33378683]; USP4 (IntAct/BioGRID) [PMID 21900206]; USP5 (IntAct) [PMID 28877994]; USP7 (IntAct) [PMID 28877994]; USP9X (BioGRID) [PMID 23112048, 35271311]; VCL (IntAct) [PMID 28877994]; VCP (IntAct) [PMID 28877994]; VIL1 (IntAct) [PMID 28877994]; VPS26A (IntAct) [PMID 28877994]; VPS28 (IntAct/BioGRID) [PMID 21516116, 25416956, 26871637]; VPS37B (IntAct) [PMID 28877994]; VTA1 (IntAct) [PMID 28877994]; WDR1 (IntAct) [PMID 28877994].
SMN2 interacts with WDR18 (IntAct/BioGRID) [PMID 21900206, 28877994]; WDR5 (IntAct) [PMID 28877994]; WDR73 (IntAct/BioGRID) [PMID 21900206]; WDR77 (IntAct/BioGRID) [PMID 28877994, 28977470, 35271311]; WDR82 (IntAct) [PMID 28877994]; WIZ (IntAct/BioGRID) [PMID 21900206]; WRAP53 (IntAct/DIP) [PMID 21072240]; WWOX (BioGRID) [PMID 24550385]; XPO1 (BioGRID) [PMID 26673895]; XRCC1 (IntAct) [PMID 28877994]; XRCC5 (IntAct) [PMID 28877994]; XRCC6 (IntAct) [PMID 28877994]; XRN1 (IntAct) [PMID 28877994]; XRN2 (IntAct/DIP/BioGRID) [PMID 26700805, 28877994]; YAP1 (IntAct) [PMID 28877994]; YBX1 (IntAct) [PMID 28877994]; YES1 (IntAct) [PMID 28877994]; YWHAE (IntAct) [PMID 28877994]; ZBED1 (IntAct) [PMID 28877994]; ZBTB16 (IntAct/BioGRID) [PMID 21900206]; ZCCHC3 (IntAct) [PMID 28877994]; ZNF431 (IntAct/BioGRID) [PMID 21900206]; ZNF703 (IntAct) [PMID 28877994]; ZNF746 (BioGRID) [PMID 25315684]; ZRANB1 (BioGRID) [PMID 33853758, 35944360].
SMN2 interacts with ZRANB2 (HPRD) [PMID 11448987]; ZXDC (IntAct/BioGRID) [PMID 21900206].
SMN2 is in a complex with CLNS1A (CORUM) [PMID 11713266]; DDX20 (IntAct/CORUM) [PMID 10601333, 11713266, 11714716, 12065586, 12067652, 14681455 and 4 more]; GEMIN2 (IntAct/CORUM) [PMID 9323129, 10601333, 11522829, 11713266, 11714716, 12065586 and 7 more]; GEMIN4 (IntAct/CORUM) [PMID 11522829, 11713266, 11714716, 12065586, 12067652, 14681455 and 4 more]; GEMIN5 (IntAct/CORUM) [PMID 11714716, 12065586, 12067652, 14681455, 15120993, 15494309 and 3 more]; GEMIN6 (IntAct/CORUM) [PMID 12065586, 12067652, 14681455, 15120993, 15494309, 17178713 and 1 more]; GEMIN7 (IntAct/CORUM) [PMID 12065586, 12067652, 14681455, 15120993, 15494309, 17178713 and 1 more]; GEMIN8 (IntAct/CORUM) [PMID 12067652, 14681455, 15120993, 17178713, 32485878]; KPNB1 (CORUM) [PMID 12095920]; LGALS1 (CORUM) [PMID 11522829]; LGALS3 (CORUM) [PMID 11522829]; PRMT5 (CORUM) [PMID 11713266]; SNRPA (CORUM) [PMID 15494309]; SNRPB (CORUM) [PMID 9323129, 10601333, 11713266, 15494309, 17178713]; SNRPD1 (CORUM) [PMID 9323129, 10601333, 11522829, 17178713]; SNRPD2 (CORUM) [PMID 9323129, 10601333, 11522829, 17178713]; SNRPD3 (CORUM) [PMID 9323129, 10601333, 11522829, 17178713]; SNRPE (CORUM) [PMID 9323129, 10601333, 17178713]; SNRPF (CORUM) [PMID 10601333, 17178713]; SNRPG (CORUM) [PMID 10601333, 17178713]; SPN (CORUM) [PMID 12095920]; STRAP (IntAct/CORUM) [PMID 12067652, 14681455, 15120993, 15494309, 17178713, 32485878]; TIMM50 (CORUM) [PMID 16008839].